Term: ICD10:M912
Species: Homo sapiens
Database: DISEASES (Jensen lab), knowledge channel; confidence from 1 to 5

Genes annotated directly (1):
- COL2A1 (collagen type II alpha 1 chain): confidence 5, MedlinePlus
